Gene list: Melatonin in Cell Survival and Antioxidant Response
Species: Homo sapiens
Database: Enrichr library Elsevier Pathway Collection
Set type: genes taking part in a curated pathway
Resource: http://www.transgene.ru/disease-pathways/

Genes (14):
BCL2, FOS, GNAI1, GNAQ, JUN, MAP2K1, MAP2K2, MAP3K1, MAPK1, MAPK3, MTNR1A, MTNR1B, NFE2L2, RAF1
